Organism: Homo sapiens
Source: ChEA3, ENCODE ChIP-seq library
Content: genes bound by the factor in one ENCODE ChIP-seq experiment

Putative targets (1831):
CCDC28A, TTYH2, DUS1L, VCF1, ZNF197, SLC26A6, RHOC, IRAK4, MED17, PLCL1, CATSPERD, IFT22, ADAM22, KMT2E-AS1, GADD45G, RALBP1, VASP, ZNF582, MDFIC, ZNF143, MRPL40, STIM2, POMT2, GUCY1B1, TBC1D2B,
SNHG12, PTPRK, SRSF9, GHDC, GOLGA5, TCIRG1, SLC37A2, CDKN2D, NFKBIL1, PIN1, ARPC2, IGF1, PDSS2, CDC42SE1, TBX21, SNRPD1, SDC1, RALGAPA1, CDK17, H1-1, WNT9B, AQP3, PHC3, VMAC, BAHD1,
ALCAM, SHISA6, PFDN2, SUSD4, PTPN13, DECR1, TAF1A, EPB41L2, CHN1, CRLF3, CLDN1, MDM4, MRPL55, CEP85, ZNF749, NXPH3, GSTA2, CHMP1A, DDX46, IRAK2, PEX12, EYA4, EXPH5, TGDS, MIR155HG,
GPC1, TTC4, NCOR1, POLR2J2, AXIN1, MCMBP, ITGB4, TSSK3, CCDC7, GALNT4, SNORD111B, OXTR, CCDC88A, MYOF, ANKRD63, PTPN1, PCDHB13, DYNLT2, ITGA1, STAT1, OSBPL5, CPSF6, BOLA3, PCDH15, PDAP1,
CDS2, SCRN2, GDE1, KIF21A, COBLL1, PARK7, PIR, PALM3, HCG25, PABPC5, CDC73, EPDR1, ARMC10, HDAC6, RNF166, RAB11FIP2, SCO1, TMED9, NUP205, ADAMTSL5, POC1B-GALNT4, CLGN, MARVELD3, GMDS, ACTB,
TIMP2, SOS1, NRG2, ANKRD46, WRNIP1, AMIGO3, LPIN3, RPS10, BTC, SPRY4, HERPUD2, C1QL4, SLC34A2, RNF216P1, TMCO6, GNPDA1, EMP2, TRIP4, SF3A3, RSAD1, RNASEK, CATSPERT, IFI35, BEND3, HSPE1-MOB4,
NPR1, RP9P, F2R, ELL, AANAT, PXYLP1, JAGN1, HNRNPUL1, ATP6V0B, ZNF174, KCTD2, CPEB3, ZSWIM7, UQCRH, MKKS, RAI14, DPY19L1, PTPRM, TIAM1, PLEKHG3, PUDP, POLR3B, OVCA2, HAUS6, SCO2,
RPS25, TRMT10B, ZNF76, PRR16, RNF141, TM7SF3, TMEM41A, CENATAC, SCAP, MTF2, DGAT2, STX18, RERE, TMOD4, GLG1, CASK, DACT1, CALR3, IGFBPL1, NFE2, WDR62, TAF1C, ARSD, ZC3H7B, ZNF649,
BCAS4, TMEM150C, FAM53B, LPIN1, FIS1, URB2, ALOXE3, PEBP1, ASAP1, SPOCK1, H1-10, TLCD1, PRPF40B, ASF1A, SMPD4, TRAPPC5, TRRAP, NELFA, TEN1, TST, POMZP3, WDFY3-AS2, TPD52L2, MAP3K15, ZNF79,
ZNF300, BCO2, RDX, ZNF266, LPAR1, DRG1, FHIP2A, C1S, ANKRD31, API5, CCDC117, HARS1, DISP2, NCKIPSD, TEN1-CDK3, ESCO1, REXO2, OSGEPL1, NFASC, MIR636, MIR4785, PIGO, PRAME, ANKRD2, H3P6,
GLIS3, ITGB1BP2, TNFRSF10B, CWF19L2, ZNF140, PDE3B, AAGAB, STEAP1B, BIRC2, NDUFV1, TK1, CROT, CRACR2A, UBR3, IER3IP1, ARPC3, TMEM179B, NFKBIB, SUZ12P1, GEMIN4, E4F1, AQP8, BMPR1A, CSRP1, WLS,
RAB30, MRPL17, MAN2A1, SLC35B2, MAST1, SPINK2, RIGI, PISD, GRIK4, H1-10-AS1, JADE1, RANBP9, RRP1B, FGF9, CD24, COX4I1, ZNF860, SLK, LRRC36, NSMCE3, F5, SLC2A10, TMEM11, TRAM1, UBE2D1,
HINT1, SEMA4C, MRPL23, ANKRD6, SRRT, FBXO4, FAM149B1, RUFY4, DDX52, COQ2, NOP10, PCBD2, GOLM1, TIMM8A, KAT2B, SH3PXD2A, RCC2, OTUD1, EXD1, CDK20, NPHP4, ECHDC2, THUMPD1, FAM131C, MDP1,
ARG2, CCDC83, NAGK, ZNF775, IFT81, MBTPS2, QRICH1, USP2, ZNF398, SVIP, ARL2-SNX15, HEATR5A, ZNF354B, BDH2, AQR, ZNF219, CASZ1, PNMA6B, DAZAP2, MRPL12, SNORA17A, DENND4B, DCLRE1B, LRRTM3, ANP32B,
SLC50A1, CX3CL1, AHCTF1, RNPEPL1, MMAA, NEURL2, ZNF627, GCHFR, ZFYVE19, PIGW, ALKBH5, SOCS2, KIF5B, SMPD3, SLC6A15, ZNF302, ZNF554, JRK, FAM66C, MAN1A1, HMGN3, DDOST, TMBIM1, MELTF-AS1, NT5DC3,
ZNF783, PKHD1L1, CITED2, PRDM4, FAM171B, IFT74, ZFP37, HLCS, CALB2, HEXB, LIX1, TMC7, CHMP4B, GLUD2, PPP1CA, CTR9, SLC16A14, IFITM2, SELL, SLAIN2, LACTB2, TOR2A, REL, RAD51D, GSTM1,
EIF2B4, CALM1, NOL7, SNCB, SLC13A2, PDZD8, SGCE, MED25, SYNRG, ASAP3, PRR15, PCDHA2, ZNF275, CHCHD5, TCHP, DENND3, THAP8, MYH10, EEF1A2, ZBTB7A, TMEM131L, ZC3H13, INSYN2B, RRP8, BRIX1,
RPP14, RHOT1, TMED3, GJC3, NCSTN, SLC25A51, LSG1, DNLZ, CAMK2D, MRPL21, TMEM150A, MAP3K20, FBXO47, ARF6, GGACT, ACCS, SMAGP, RAB5A, PRKCQ, PITPNA, ATP6V1G2, FASN, ABCB7, ULK3, HSPH1,
DNM1, ASPHD2, SKA3, TTC22, ZNF525, TM2D3, PCDHGA11, ZNF785, EARS2, PCDHGA2, ABCA17P, TOR1B, HPS3, SDHC, CIB2, FGD6, SHB, CSTF3, LRIF1, COL21A1, RGS9BP, CASP7, GSTZ1, AFF1, MAT2B,
XTBD1, MEAF6, SIRT1, CCBE1, GSAP, KIAA1191, GMEB1, MIR22, CCNYL1, PFDN5, COIL, ZNF786, MIR663A, NDST3, SLC35E2A, NCAPH2, MLLT11, ALG5, GGCX, FAM133B, TMEM223, FAM86EP, PELI2, CHMP6, ARL2,
ALKBH2, SLBP, OCRL, OSBPL3, NBN, ADSS2, CLUHP3, PTGER1, TMEM164, SHISAL2A, COQ10A, BRMS1, SCAF8, ZNF212, PRDM1, ZNF585A, EHD2, EXT2, PODNL1, HIF1AN, ERO1A, SLC9A5, MREG, ABCC10, LAP3,
ROR1, IDS, TIRAP, ABCD4, COL6A4P1, MRPL58, RPL23AP7, CYP46A1, RABGGTA, MIR1322, MRPS2, MICU2, CHP1, CDC25B, GUSBP4, MBD2, SOAT1, SSRP1, SPNS1, GPATCH2, RAB14, APOBEC3F, ADCYAP1R1, FLOT2, RAPGEF3,
TMED1, TRIB1, RGPD8, NF1, HTT-AS, SLC44A3, ERMN, MYO18A, GPAM, VSTM4, PCM1, UBQLN2, POLR2J3, CTPS1, NCOA5, PARP1, NUP85, POLR2J4, COL15A1, TMEM18, ARB2A, SKIL, MDM2, DPYSL3, HERC3,
VPS13D, RAB33B, RGS9, PPP1R9A, MCM6, MED28, CLUL1, GDF15, MIR100HG, ABLIM2, GPRC5B, RPS20, PCDHB5, RMDN3, FAM66B, UQCRC1, CNTNAP3B, CAB39, EME2, ZNF507, CITED1, SLC27A4, UBFD1, TCTN1, CWF19L1,
BCRP2, RSBN1L, BNIP1, RBPJ, SPAST, DCTN1, H4C4, MAMLD1, LIN7B, MOB1B, NPTXR, ATP5ME, LRRC8A, EIPR1, LRRC8C, ANTKMT, EFHD2, RGS7BP, RAD21L1, IPO11, ARFGEF2, KDM3B, ARAP2, NDC1, CSNK1A1,
MYL12B, DFFB, TMC4, TTC5, GAS2L1, NIP7, MEST, SYP, AREG, ZBBX, CES3, SLC66A1, INPP5B, IRAG1-AS1, FOXN2, ZNF114, CLCN3, ERICH6, GIMAP2, KCNC1, PRRT4, ARHGAP11A, POLDIP2, TAF15, NSMCE1,
DNAJC19, SLC19A2, VAPB, FBXO46, EIF2D, PPIP5K1, APCDD1, FAM199X, CT62, ZNF433, TSLIG3C, HSBP1L1, TMX4, LRRC56, RPL5, PPM1F, WDHD1, SPRYD4, FAM226B, LRRC71, SNX14, INPP5K, HS3ST1, AKIRIN1, ANKRD20A11P,
SMIM11, FTO, POLB, UNC50, PARD6A, HYCC2, FBXO34, PCNX1, GREB1L, RBBP6, POLR2F, BTBD18, GPR176, ATP6V0E2, FAM3C, NUDT21, GBA1, CASP3, IRF9, ATP13A1, FBXO43, IL6ST, CHMP5, USP38, YY1AP1,
ALG13, SLC14A2, B4GALNT1, SUMF2, LY75, UBL7, YDJC, FAM171A2, LANCL2, PCGF6, JDP2, TRIM59, AGPS, NABP2, MIF4GD, SLC16A1, TES, MTCH2, TWSG1, SREK1IP1, WDFY2, PLEKHA8P1, ABHD1, BAK1, MIR2277,
UBA6-DT, PAIP2, STXBP3, TEFM, STEAP1, SLC25A48, PCDHGA12, TBL2, CD80, AAMP, CUX1, KY, SRGAP1, SLC16A9, CENPV, GNA11, SLC7A6OS, ZNRF2, ZNF789, JAK2, CCNJ, MYCBP, NMT2, BACH2, GLTP,
RPL38, N4BP2, ZNHIT6, TALDO1, UGT1A8, TMEM132A, GTF3C3, AP2A2, PABIR2, SMARCD1, ZNF282, GSTP1, TPD52L1, EP400, FABP5, RPS6KA5, PGS1, ERCC6, WDR41, PINK1, AP4E1, WBP2, TSEN54, PPP1R3D, BRD3OS,
ERMP1, SSBP3, PPP1R7, GRPEL2, ADAMTSL3, LGI4, HABP4, ADAT1, AZGP1, CIAO1, FITM2, FGF13, PET117, ADAM17, RIMS1, EIF4E2, CREBBP, LRRC47, TMEM135, OCIAD2, MRPS34, TNIP2, BORCS5, FZD3, OPA3,
FOXA3, ALG10, TYRO3, VPS37D, ENDOG, EIF2S3, GPRC5A, AAAS, MICAL3, PAK1, VPS25, VGLL2, MAU2, APBB1, IL1R2, GATC, KCTD7, ADAP1, ZKSCAN5, ELOVL7, DUSP11, P4HTM, DCAKD, MPHOSPH6, LGALS4,
PAK2, VPS37A, CCND1, RTTN, SNX15, PRAF2, TRAF4, CRBN, GPX8, NOCT, GUSBP11, LY75-CD302, CCDC71L, TWF1, ATAD2B, KIFC3, UBE2Z, TUBGCP3, RORA, HSD3B7, RNU11, ANO3, ULK2, IFFO1, MLF1,
GPR160, BOLA3-DT, PSMC3IP, SDHAP1, ANAPC7, ZSCAN12, TOX4, PFKFB2, MORN4, NOXA1, RAB15, GTPBP10, PMPCB, RBM47, CNNM3, PAICS, PTBP1, DNAJC1, ACSL1, ZNF362, PKN2, KCTD12, WDPCP, FBXO7, PTP4A2,
ACAT1, CCZ1B, SLC35B1, MUS81, ZC3H10, NCKAP1, COL4A5, SNX19, ABCD2, AHI1-DT, CHST13, GTF2H2C, ANXA2P2, UGT1A10, COXFA4L2, FLT3LG, ADSL, MED12L, RUSC2, MAN2C1, DDX6, SPEF2, CPAP, KLHL11, ZNF83,
CDC34, NSUN6, FBXL9P, FUCA1, FAM201A, NUDT17, TTC21B, COQ10B, TRIT1, MAML3, SNHG11, ERCC6L2-AS1, LCAT, PRDX2, ACBD5, DHRS11, RCHY1, FRMD4B, POLDIP3, PRKRA, SDF2L1, LRWD1, INPP5F, ZNF814, PPIH,
NCOA3, WDR18, SNX11, MPDU1, YWHAH, RSPH3, RASGRP1, GRAMD1C, SASS6, FNTB, TPGS2, SV2B, RWDD3, NBEA, NSMCE4A, ACY1, ELAVL4, MIR4664, SREBF2, XRRA1, GET4, PPP6C, NEDD4, ZNF696, MSX1,
ARHGAP17, TTLL1, HEBP2, POLE3, ZNF548, CHDH, CHD9, RAPH1, NFS1, EEF1AKMT2, MICAL1, METTL2A, BATF2, RECQL4, CLEC16A, ANXA7, IFT46, MIR3188, POFUT1, DYNLT2B, DYNC1I1, PEDS1-UBE2V1, CLU, CSK, KAT7,
GEM, KIF2C, HHEX, RIF1, IL6R, SEMA3C, SRF, RNF39, ABHD17A, ALDH7A1, KAT5, BAIAP2L1, TIFA, CAD, ANKRD36B, LXN, STIP1, CLOCK, AMFR, ST13, KIF16B, SYN3, ZNF607, NUP43, CA5B,
PLCXD1, RPL3, PTK2, DUSP12, SURF6, COG6, SAMD10, GAS6, LRRC59, DRC2, ECE2, CCT2, PDRG1, RAB39A, ASL, COL18A1, H3-3A, SP4, ODAD3, CYB561D1, BECN1, RFX3, MOXD1, FAM66D, ZNF341,
NAA20, SLC25A4, KLHL27, DNAL1, SFI1, DNAJC11, KLF8, RNF146, ATXN1L, TIPARP-AS1, KRTCAP2, PDCD11, COA5, ZNF503, BNIP3L, CPNE4, PTDSS1, AGAP2-AS1, LAMC1, IGSF9B, JADE2, SOX13, LAMA2, ERCC4, SRXN1,
ZNF23, FADS1, ANK3, THYN1, SNU13, USP19, RFXAP, PPM1K, PI4K2B, NECAP2, ZNF821, MOB1A, SNX9, FAM124A, HIBCH, CREB1, EXOG, MIR718, PLK3, STARD7, PRKCE, ADGRG6, TOMM22, ACBD6, EML5,
HSPA4L, NMU, RNU6ATAC, ATG16L2, ABCB9, PIGC, FMNL2, BTBD1, GAMT, SH3BP2, HNRNPK, TIMCC, ANKFY1, PCDHB7, FRG1, TYSND1, KLHDC2, PDZK1, PDZD11, SPECC1L, DNMT3A, HS1BP3, ZNF180, UBAP2, PXMP2,
DDAH2, NBL1, NOD1, UBE3C, RASGRF2, CC2D1B, VPS72, PPWD1, SYNGR1, PPA2, SMPD2, PUS7L, NUDT4B, FOXN3, ZNF280C, DEF6, ADAMTS1, DIP2B, CR2, MALL, DERA, CEP20, PPIL4, IFT38, TAFA2,
GNPDA2, RAB18, CDK2AP2, ATP11C, DPEP3, AADAT, STX18-AS1, GAB1, ARL8B, SLC27A2, EIF4EBP3, CGB1, CELF1, MCF2L-AS1, DET1, CFAP58, DPP6, KCNT1, RAP1GAP2, SNRNP40, PHKA1, TAB1, CADM1, NKIRAS1, ZFAND3,
USP20, ARF4, IER2, AQP11, MPPED2, PRDX5, EOMES, PCCB, LGR6, LDHD, MARCHF5, CEP120, FAM66A, LINC00475, MOB3B, GMPS, NADK2, MIMS1, SLC37A3, FZD4, MIS18BP1, DDX51, GOT2, ATG7, DHRS13,
SH3KBP1, ZNF691, COG2, ACTL8, GGA2, FRA10AC1, GTF2IRD2B, CDC37L1, PPIF, KIAA0232, BAP1, FAM226A, PCID2, HECTD2, KITLG, CDKN2B, ULK4P3, ZC3H7A, ZNF770, SH3RF1, FBXL17, DDX47, CWC25, TMEM51, SLC25A38,
HIC1, NR4A3, EMC9, MS4A15, FCHO2, MIEN1, HIRA, CDH11, RPL36, UNC13B, BMS1, GGT7, TLR1, LTBR, B2M, USP42, E2F4, UCHL5, ZNF593, MICALL1, GNB1L, OAF, NDUFB7, TTC33, POP1,
ZCCHC8, TMED8, MKX, REEP5, SLC25A5-AS1, PUF60, THSD1P1, LPCAT1, CPSF1, C2CD4A, CT45A6, CREB3L4, UTP25, CCDC59, HYKK, ESR1, POLR2H, YKT6, DNM1L, FLRT3, CCDC149, OGFRL1, SLC25A39, TXNRD1, HDDC3,
TCTN3, SORCS1, ACKR3, PSMC1, IKBIP, PRAC1, RPL36A, VCPKMT, ANKRD36, SYCE3, ATOX1, NUCB1, CCDC163, KRIT1, LZTR1, IWS1, COMMD6, NFKBIA, CAMK4, SGSM3, IER5L, PPP1R14A, GSTA1, RABL2A, NUDT18,
PRKAG2, NDUFA7, SCML1, GCC2, SYT8, CSRNP3, MLNR, PAK6, PTPN4, MTMR9, SHMT2, PRMT7, SOCS5, POLH, DTD1, NCBP2, STAM2, ZNF767P, ZMPSTE24, TRAPPC4, RPS15, ZNF232, TTLL4, SLC48A1, NRGN,
ENTPD5, ITPRID2, SAAL1, NAA38, ZNF268, SETDB1, TBC1D22A, MAPK1IP1L, HMBOX1, TMOD3, TLCD5, RWDD4, RSPH14, LPGAT1, FAM162A, WNT11, NAE1, WHAMMP3, GDPD1, CEBPZ, ZNF616, PLEKHA1, KRTAP2-1, ANO6, PRTFDC1,
NGFR, ADAM32, KCNS1, DYNLL1, OMA1, SLC16A10, FOXO1, SAE1, FNDC1, NDUFAF4, DNAH14, SLTM, RERG, ZNF835, MIR1247, UBE3D, AKAP5, CETN4P, ATG2A, KCNJ6, RAB21, MLLT3, ERI1, TRAF1, EIF3G,
ZSWIM8, HSPA2, MPZL2, CHD1L, SPCS2, GYG1, QSOX1, RPL10A, ABCA2, AKR1A1, GRPR, STX3, TUBGCP5, SYNE2, YME1L1, WSCD2, ARHGDIA, PDS5B, PCDHB8, TRIAP1, ANAPC4, ASB8, ANKIB1, RNF2, RAB24,
CLPB, CCDC14, XPO6, CSPP1, TSPAN4, POLRMT, N4BP1, KYAT1, PRR7, STRBP, ZNF600, PBLD, PLPP3, HPD, LUZP1, OSBPL10, TBX1, MORF4L2, BRK1, GUK1, CAPN1, RPL11, PPP1R37, GABPB2, OTUD3,
CWH43, TMEM255B, IGHMBP2, CD82, HAUS5, HNRNPAB, MCM3AP-AS1, SERGEF, MIR3939, UBR4, DNAJB14, RAD1, ACVR2B, TMEM120A, TLR10, RETREG2, CMKLR1, LDAF1, ZNF502, DVL3, FKBP1A, CENPBD1P, TRPC4AP, MAP4K5, CAMK2G,
ZBTB8A, RAB12, TMEM106C, MRPS31, STOML2, TOMM20L, RPL36A-HNRNPH2, RSF1, TRAPPC6B, ZNF697, KDM7A, THAP2, PSMG3-AS1, ELMOD1, INO80D, IPO8, MRPL38, TSTD2, GPD1, RIDA, KDELR1, PIK3IP1, MCIDAS, PDZD7, SNHG7,
ADAM19, TMC5, CHGB, SULF2, EIF2AK3, CHST7, KCTD18, ATG16L1, PEDS1, CTNNA2, SF1, CATSPER4, ARMC7, NDRG3, TUBA4A, ITGB3, BRF2, MIR4515, PREP, SETD1A, ZNF425, ALKBH3, PPP1CB, IDH3G, APOBEC3G,
PSD3, KLHL35, HES6, RAB9A, APBA3, IMPDH2, HTR1E, GPS2, MFHAS1, FIBP, PI4KA, ZNF304, MKNK2, RRS1, MIR1181, HMOX1, POLR2C, SRRM1, SH3BGRL3, CCDC74A, SLC35B4, NAPB, STAG1, RPS10-NUDT3, PLPP6,
PDLIM1, PLD1, SILC1, NIPSNAP2, TP53I11, ZNF28, FYN, PIGX, BLTP3A, LSM11, SPECC1, SLC31A2, ENDOD1, ARV1, ZNF589, PPAT, MPI, SLC17A9, ACTR3C, RPL39L, ZW10, MB21D2, CCNE1, R3HCC1, AP2B1,
CITED4, B3GLCT, TNS3, ECD, RTN3, RINT1, FAM161B, NCOA4, SRRM3, ZC3H12D, DPH7, TTC39A, TOM1L1, CHAC2, MTHFD1L, PTPRU, SMPDL3B, LRRC15, ATP10A, RNF216, B3GAT3, ACSL3, EP300, TMEM184A, ITPK1,
MAP3K5, NPPC, NPLOC4, SLC38A4, ABO, FOXK1, ZNF555, DCAF10, PRICKLE1, ZFP62, NHEJ1, ENTPD3, POLR2J, NEK5, GALNT12, TEX261, VPS8, ACP2, CLMN, CMTR2, RPS4X, KIF27, UBE2L6, DHRS7, RPS17,
MAPK8IP1, RAB6A, ASNS, SMAD3, PCDHB10, RNF144A, GAPVD1, AHCY, LINC00240, TUBE1, SCN2A, FZD1, CYRIB, GTPBP8, VPS4A, TMEM222, ZNF815P, EFHD1, TOMM6, ADD2, THAP6, COPG2, NLE1, BLM, ANKRD18DP,
DENND10P1, SRSF4, TMBIM4, BIRC3, PCNA, SSU72, FASTKD5, KRTCAP3, ZNF674, KIZ, ZRANB2, PDLIM7, NRTN, HM13, ENPP4, SCNM1, GTF2IRD2, PXK, CBLN2, MNMIP1, ZCCHC9, SMIM10L2B, TEX22, MAT1A, HSPE1,
ZNF746, CBR4, RPLP0, AHI1, MDC1, SEZ6, ERBB3, MED26, CEP19, KIF22, PRPF18, POC1B, OST4, RPS6KA4, NDST2, RRP1, PURA, ABR, COL6A2, DOC2B, ITGA6, RASEF, CREM, FKBP1A-SDCBP2, HEY2,
SPPL3, PDCL3, EPN2, NMUR1, PLPPR1, CGB2, GRIN2C, NCEH1, TMPRSS12, ZCCHC4, GXYLT2, GH2, PRDX3, DYNC2I2, SLC19A1, NECAB3, PKP4, GTSE1, RCN2, ASIC1, ZFP64, LRP5, OSBPL6, IGBP1, TBK1,
MPZL3, YLPM1, GPCPD1, ZDHHC6, MRPL3, CPD, QDPR, SMTNL2, CTU2, CAB39L, SULT2B1, INTS9, CPT1A, TMEM65, ADPRS, HIVEP2, ZNF202, CREG2, PIAS4, TUBBP5, ABLIM3, UNC79, RPL22L1, COPS4, STYK1,
GFI1, UBOX5, XRN2, NIT1, CHP2, ROPN1B, EMC8, ZNF77, SETBP1, METTL2B, ZBED11, NOM1, NOL9, SCAMP1, TSFM, HOMER3, HACL1, TPPP3, TMEM170A, DEF8, IL18, ULBP1, ZNF462, CSNK1G2, RHBDD2,
TMEM59, SOCS4, RSPO2, TLR6, TIPRL, ZNF805, HSD17B6, NTHL1, FNBP4, C1RL, DMXL2, KCNQ1, CCDC6, CCZ1, KMT2E, AEN, ZNF517, WFDC10A, IRAK1, XYLB, FAM27C, MARCHF8, PPARGC1B, CNOT7, CSF1,
GAB3, BPGM, MIR1281, RAB5C, KCNJ11, EEA1, SH3GLB1, MIR4783, MTMR6, ZNF680, ASAH1, TRAF6, USP4, PSMB5, LEMD3, NLRX1, BCAR3, ALKBH8, GRK4, NAPEPLD, SNX10, FBXL7, CTNNBIP1, SCG2, EI24,
ZBTB33, LIN9, ABHD17C, RUBCN, IBA57, KLHDC9, N4BP2L2, LMBR1L, TBL3, PARL, FUCA2, EIF3C, WNK1, MTHFS, ALG12, LRRC20, GPSM2, MVB12B, MAPT, RELA, RPIA, FAHD2B, KCNIP4, DENND6B, GMFB,
FTSJ3, RARS1, FBH1, ARL4A, FAM43A, IRF2BP1, SACK1H, MMP10, ROMO1, AARS2, TIGD4, CNIH1, PCDHB18P, GYS1, NANP, PNMA6A, SGPP1, KCTD19, PDZD9, ATN1, FAM66E, SLC25A36, TPST1, BCAT2, EPRS1,
NRF1, SLC7A11, TMPRSS2, FAM8A1, UACA, HNRNPU

Experiment (factor, cell type, genome): CTCF PANCREAS HG19
